AGN 193109
Homo sapiens, Harmonizome dataset CTD Gene-Chemical Interactions

Link: http://ctdbase.org/detail.go?type=chem&acc=C096920
Set type: chemical
Association: gene-chemical associations by manual literature curation
Measurement: association by literature curation

Genes (8):
CASP3, DDIT3, RARG, HMOX1, RARB, RARA, TGM2, CASP2
